GO term: enteroendocrine cell differentiation
Species: Drosophila melanogaster
Database: Gene Ontology annotations
Description: The process in which a relatively unspecialized cell acquires specialized structural and/or functional features of an enteroendocrine cell. Enteroendocrine cells are hormonally active epithelial cells in the gut that constitute the diffuse neuroendocrine system.
Identifier: GO:0035883
Parent terms: is a epithelial cell differentiation
Aspect: biological process
Evidence codes: IGI genetic interaction; IMP mutant phenotype

Genes annotated directly (8):
- sc (scute): involved in, IMP PMID:28428611; IMP PMID:29276156
- Rab19 (Rab19): involved in, IGI with Atg16 PMID:28982685; IGI with sli PMID:28982685; IMP PMID:28982685
- phyl (phyllopod): involved in, IMP PMID:29276156
- ttk (tramtrack): involved in, IMP PMID:29276156
- Atg16 (Autophagy-related 16): involved in, IMP PMID:28982685
- sina (seven in absentia): involved in, IMP PMID:29276156
- Tsc1 (Tsc1): involved in, IMP PMID:23843608
- numb (numb): involved in, IMP PMID:28533229
